Curated gene-disease associations, DisGeNET
Organism: Homo sapiens

Cryptophthalmos syndrome: FRAS1, FREM2, GRIP1
Cryptophthalmos, Unilateral or Bilateral, Isolated: FREM2
Curly hair-ankyloblepharon-nail dysplasia syndrome: RIPK4
Currarino triad: MNX1, PCSK5, HPGD
Curvature of spine: IFT122
Cutaneous Fibrous Histiocytoma: MMP21
Cutaneous Malignant Melanoma 2: CDKN2A
Cutaneous Mastocytosis: KIT
Cutaneous leiomyosarcoma (less common): FH
Cutaneous syndactyly: SMO
Cutis Gyrata Syndrome of Beare And Stevenson: FGFR2, FGFR1
Cutis Laxa With Severe Pulmonary, Gastrointestinal, And Urinary Abnormalities: LTBP4
Cutis Laxa, Autosomal Dominant: ELN, ALDH18A1, FBLN5
Cutis Laxa, Autosomal Recessive, Type I: FBLN5, EFEMP2
Cutis Laxa, Autosomal Recessive, Type IIA: ATP6V0A2, ATP6V1A, ATP6V1E1
Cutis Laxa, Autosomal Recessive, Type IIB: PYCR1
Cutis Verticis Gyrata, Retinitis Pigmentosa, and Sensorineural Deafness: VPS13B
Cutis laxa, recessive: FBLN5
Cutis laxa, recessive, type I: FBLN5, EFEMP2
Cutis laxa, x-linked: ATP7A
Cutis marmorata telangiectatica congenita: ARL6IP6
Cyclic Hematopoesis: ELANE
Cyclic neutropenia: ELANE
Cyclocephaly: SHH
Cyst: PKD1, FLCN
Cystathionase Deficiency: CTH
Cystathionine beta-Synthase Deficiency Disease: CBS, MTRR
Cystathioninuria: CTH
Cystic Echinocccosis: ALB, HBB, TF
Cystic Kidney Disease with Ventriculomegaly: CRB2
Cystic liver disease: ALG8, ALG9
Cystic medial necrosis of aorta: MYH11
Cystinosis: CTNS
Cystinosis, benign, nonnephropathic: CTNS
Cystinuria: SLC3A1, SLC7A9
Cystinuria, Type A: SLC3A1
Cystinuria, Type B: SLC7A9
Cytomegalovirus Infections: STAT1, VCP
Cytosolic acetoacetyl-CoA thiolase deficiency: ACAT2
Czech dysplasia, metatarsal type: COL2A1
